Organism: Homo sapiens
Source: Harmonizome dataset Pathway Commons Protein-Protein Interactions
Set type: interacting protein
Association: protein-protein associations from low-throughput or high-throughput protein-protein interaction data
Measurement: association by data aggregation

Genes (15):
GRIN1 DLG4 UBC CAMK2G GRIN2C CAMK2D CAMK2A NEFL GRIN2A AKAP9 CAMK2B GRIN2B ACTN2 PRKAR1A GRIN2D

Gene list: SLC38A5
solute carrier family 38, member 5. The protein encoded by this gene is a system N sodium-coupled amino acid transporter. The encoded protein transports glutamine, asparagine, histidine, serine, alanine, and glycine across the cell membrane, but does not transport charged amino acids, imino acids, or N-alkylated amino acids. Alternative splicing results in multiple transcript variants, but the full-length nature of some of these variants has not been determined. [provided by RefSeq, Aug 2013] (NCBI Entrez Gene Database, 92745)
Link: http://www.ncbi.nlm.nih.gov/gene/92745
